# MYC MCF7 HG19 (part 1 of 2)

Organism: Homo sapiens
Source: ChEA3, ENCODE ChIP-seq library
Content: genes bound by the factor in one ENCODE ChIP-seq experiment

Putative targets (4607):
AAGAB, AAK1, AAMP, AARS1, AARS2, AARSD1, AASDH, AATF, ABCA15P, ABCA17P, ABCA7, ABCB7, ABCC10, ABCC3, ABCC4, ABCC5, ABCD3, ABCF2, ABHD10, ABHD12, ABHD17A, ABHD2, ABHD3, ABI3BP, ABLIM2,
ABLIM3, ABR, ABRAXAS1, ABRAXAS2, ABT1, ABTB2, ACAD10, ACAD8, ACAD9, ACADM, ACAT1, ACBD3, ACCS, ACO2, ACOT7, ACOT9, ACOX3, ACOXL, ACP1, ACP2, ACSF3, ACTL8, ACTN1, ACTR10, ACTR3,
ACTR5, ACTR6, ACVR2B, ACYP1, ADAM22, ADAM32, ADAMTS19, ADAMTS6, ADAP1, ADAR, ADARB1, ADAT2, ADCK2, ADD1, ADGRG1, ADGRG2, ADGRG6, ADGRV1, ADH5, ADORA2B, ADPRS, ADRA2A, ADRA2B, ADRB2, ADRM1,
AEN, AFF1, AFF4, AFG1L, AFG2A, AFG2B, AFG3L2, AFMID, AFTPH, AGAP1, AGBL4, AGGF1, AGL, AGPAT5, AGTPBP1, AGTR1, AGTRAP, AHCYL1, AHDC1, AHI1, AHR, AHSA1, AIFM1, AIG1, AIMP2,
AIP, AK2, AK5, AK9, AKAP11, AKAP13, AKAP17A, AKAP8, AKAP9, AKIRIN1, AKR1A1, AKR1E2, AKR7A2, AKR7L, ALAD, ALDH16A1, ALDH18A1, ALDH1A3, ALDH1B1, ALDH1L2, ALDOA, ALDOC, ALG1, ALG10B, ALG12,
ALG14, ALG2, ALG5, ALG6, ALG8, ALG9, ALKBH1, ALKBH2, ALKBH4, ALOX15P1, ALS2, ALX4, ALYREF, AMDHD2, AMFR, AMIGO1, AMMECR1L, AMPD2, AMZ2, ANAPC1, ANAPC11, ANAPC13, ANAPC16, ANAPC2, ANAPC4,
ANGEL2, ANK2, ANK3, ANKEF1, ANKFY1, ANKHD1, ANKHD1-EIF4EBP3, ANKIB1, ANKRA2, ANKRD11, ANKRD12, ANKRD13A, ANKRD13C-DT, ANKRD16, ANKRD17, ANKRD20A5P, ANKRD26, ANKRD34B, ANKRD36, ANKRD39, ANKRD46, ANKRD49, ANKRD6, ANKS1B, ANKS6,
ANKZF1, ANO6, ANO8, ANO9, ANP32B, ANP32E, ANXA2, ANXA4, AP1G1, AP1M1, AP1M2, AP1S2, AP1S3, AP2A2, AP2M1, AP3B1, AP3D1, AP3M1, AP5M1, AP5Z1, APBB2, APCDD1, APEX2, API5, APIP,
APLP1, APOL1, APRT, AQR, ARAP1, ARB2A, AREG, AREL1, ARF1, ARF4, ARFGAP1, ARFGAP2, ARFGEF1, ARFGEF2, ARFGEF3, ARFIP1, ARFIP2, ARG2, ARGLU1, ARHGAP11A, ARHGAP17, ARHGAP27, ARHGAP29, ARHGAP44, ARHGAP8,
ARHGEF17, ARHGEF18, ARHGEF19, ARHGEF26, ARHGEF26-AS1, ARID3A, ARID4B, ARIH1, ARL1, ARL13B, ARL16, ARL2BP, ARL5A, ARL5B, ARL6IP1, ARL6IP5, ARL6IP6, ARL8A, ARL8B, ARMC10, ARMC2, ARMC5, ARMC7, ARMC9, ARMCX1,
ARMCX3, ARMCX5, ARPC1B, ARPC3, ARPC4-TTLL3, ARSD, ARSG, ARSK, ARV1, AS3MT, ASAH2B, ASAP1, ASB3, ASB6, ASCC3, ASF1A, ASH2L, ASNSD1, ASPH, ASPSCR1, ASTE1, ASXL1, ATAD1, ATAD2B, ATAD3A,
ATAD3B, ATF1, ATF2, ATF4, ATF6, ATF7, ATF7IP, ATF7IP2, ATG10, ATG13, ATG14, ATG2B, ATG3, ATG4A, ATG4C, ATG7, ATL2, ATL3, ATN1, ATOX1, ATP13A1, ATP13A2, ATP1A1, ATP1B1, ATP23,
ATP2B4, ATP5F1B, ATP5F1C, ATP5F1D, ATP5MC1, ATP5MC3, ATP5ME, ATP5MF, ATP5MF-PTCD1, ATP5MG, ATP5PB, ATP5PD, ATP5PO, ATP6AP1, ATP6V0A1, ATP6V0B, ATP6V0C, ATP6V0D1, ATP6V0E1, ATP6V1D, ATP6V1G1, ATP6V1H, ATP7B, ATPAF1, ATRIP,
ATRN, ATXN1, ATXN2, ATXN3, ATXN7L2, AUP1, AVEN, AVL9, AZI2, B2M, B3GALNT1, B3GALT4, B3GALT6, B3GAT3, B3GLCT, B4GALNT1, B4GALNT2, B4GALT2, B4GALT4, B4GALT5, B4GALT7, B9D1, BACE1, BAG4, BAGE,
BAGE2, BAGE3, BAGE4, BAGE5, BAK1, BAP1, BAX, BAZ1B, BAZ2A, BBS1, BBS4, BBS5, BBS7, BBS9, BCAP31, BCAR1, BCAR3, BCAS2, BCAT2, BCCIP, BCDIN3D, BCKDHA, BCKDHB, BCKDK, BCL2L11,
BCL2L13, BCL2L2, BCL2L2-PABPN1, BCL7A, BCLAF1, BCRP2, BDKRB2, BDP1, BEND6, BET1, BET1L, BEX2, BEX3, BEX4, BHLHE41, BICDL1, BIN3, BIRC2, BIRC5, BIRC6, BLCAP, BLOC1S2, BLOC1S4, BLOC1S6, BLTP3A,
BLVRB, BMAL1, BMI1, BMP2, BMP8B, BMPR1A, BMS1, BMS1P4, BNIP1, BNIP2, BOD1L1, BOLA1, BOLA3, BOP1, BPHL, BPNT1, BPNT2, BRAP, BRCA2, BRCC3, BRD10, BRD3, BRD7, BRD8, BRD9,
BRF2, BRIX1, BRPF1, BRWD1, BSDC1, BSG, BTBD10, BTBD2, BTBD3, BTC, BTD, BUB1B, BUB3, BUD13, BUD23, C1D, C2CD2L, C2CD3, C5AR2, C8G, CA12, CA5BP1, CA8, CAB39, CAB39L,
CACHD1, CACYBP, CADPS2, CAGE1, CALB1, CALB2, CALM1, CALM2, CALU, CAMK1, CAMK2B, CAMK2D, CAMK2N1, CAMK4, CAMKMT, CAMLG, CAMP, CAMTA2, CAND1, CANT1, CANX, CAP2, CAPN1, CAPN13, CAPN7,
CAPNS1, CAPS, CAPS2, CAPZA2, CARF, CARMIL1, CARS1, CASC3, CASP6, CASP8, CASR, CAST, CASTOR1, CASTOR3P, CAT, CATSPERD, CATSPERG, CBFA2T2, CBLL1, CBR1, CBR4, CBX1, CBX3, CBX4, CBX5,
CBX7, CBX8, CBY1, CC2D1A, CC2D1B, CCAR1, CCAR2, CCDC117, CCDC121, CCDC122, CCDC124, CCDC126, CCDC137, CCDC138, CCDC144BP, CCDC150, CCDC169, CCDC169-SOHLH2, CCDC180, CCDC25, CCDC28A, CCDC39, CCDC40, CCDC43, CCDC51,
CCDC57, CCDC6, CCDC61, CCDC62, CCDC66, CCDC7, CCDC71, CCDC74A, CCDC78, CCDC81, CCDC82, CCDC88A, CCDC92, CCDC97, CCNA2, CCNB1, CCNC, CCND1, CCNE1, CCNE2, CCNJ, CCNK, CCNT2, CCS, CCSER1,
CCSER2, CCT4, CCT6A, CCT6A3P, CCT8, CD151, CD164, CD276, CD2AP, CD44, CD46, CD55, CD63, CDC16, CDC25A, CDC25B, CDC26, CDC37L1, CDC40, CDC42, CDC42BPB, CDC50A, CDC6, CDC7, CDC73,
CDCA2, CDCA5, CDCA8, CDH1, CDK12, CDK13, CDK2AP2, CDK4, CDK5RAP1, CDK5RAP3, CDK7, CDK9, CDKAL1, CDKL2, CDKN1C, CDS2, CDYL2, CEBPD, CEBPG, CEBPZ, CENATAC, CENPBD1P, CENPC, CENPH, CENPK,
CENPL, CENPM, CENPN, CENPO, CENPS, CENPS-CORT, CEP162, CEP170, CEP192, CEP20, CEP250, CEP290, CEP295, CEP350, CEP41, CEP44, CEP55, CEP68, CEP72, CEP76, CEP78, CEP83, CEP85, CEP89, CEP95,
CEP97, CERCAM, CERS5, CES2, CFAP144, CFAP263, CFAP46, CFAP53, CFL1P1, CFLAR, CGGBP1, CGN, CGREF1, CHAF1B, CHAMP1, CHCHD1, CHCHD2, CHCHD3, CHCHD5, CHCHD7, CHD6, CHD8, CHDH, CHEK2, CHIC2,
CHKA, CHMP1A, CHMP1B, CHMP3, CHMP4B, CHMP4C, CHMP6, CHN1, CHPF2, CHRNA5, CHST10, CHST13, CHSY1, CHSY3, CHTF18, CHTF8, CHUK, CIAO2B, CIAO3, CIAPIN1, CILK1, CINP, CIP2A, CIPC, CISD1,
CISD3, CISH, CITED4, CKAP2, CKAP5, CKLF, CKLF-CMTM1, CKS1B, CLASP2, CLCN3, CLCN5, CLCN6, CLDN18, CLEC16A, CLGN, CLINT1, CLIP1, CLK1, CLK4, CLN5, CLN6, CLNS1A, CLPB, CLSPN, CLTA,
CLTB, CLTC, CLUH, CLUHP3, CMAS, CMC1, CMTM3, CNDP2, CNIH4, CNNM2, CNOT1, CNOT10, CNOT2, CNOT3, CNOT7, CNPY3, CNPY4, CNR1, CNST, CNTD1, COA3, COA4, COA5, COA8, COASY,
COG3, COG8, COIL, COL12A1, COL6A4P1, COMMD1, COMMD2, COMMD3, COMMD3-BMI1, COMMD4, COMMD6, COMMD8, COMMD9, COMTD1, COPB1, COPB2, COPG1, COPS2, COPS3, COPS4, COPS6, COPS7A, COPS7B, COPZ2, COQ5,
COQ8A, COQ8B, COQ9, COX10, COX11, COX15, COX16, COX19, COX20, COX5A, COX7A2, COX7A2L, COX7C, COX8A, COXFA4, COXFA4L2, CPAP, CPEB3, CPEB4, CPLANE2, CPNE1, CPNE4, CPNE9, CPSF1, CPSF2,
CPSF4, CPSF7, CPT1A, CR2, CRACR2B, CRADD, CRBN, CREB3L4, CREBZF, CREG2, CRIP3, CRISP2, CRLF3, CRLS1, CRPPA, CRY1, CSAD, CSDE1, CSE1L, CSK, CSKMT, CSNK1A1, CSNK1G1, CSPP1, CSRNP1,
CSRNP2, CSTF1, CSTF2, CSTF2T, CT45A6, CTBP1, CTCF, CTH, CTNNAL1, CTNNB1, CTNNBL1, CTNND2, CTSC, CTSL, CTU1, CTU2, CUL1, CUL2, CUL9, CUTA, CUX1, CWF19L1, CXXC4, CYB5A, CYB5B,
CYB5D2, CYB5R4, CYC1, CYCS, CYLD, CYP2J2, CYP2U1, DAAM1, DAD1, DAGLB, DALRD3, DANCR, DAP, DAPP1, DARS2, DAZAP1, DAZL, DBF4B, DBI, DBIL5P, DBP, DCAF1, DCAF10, DCAF16, DCAF17,
DCAF5, DCAF6, DCAKD, DCBLD1, DCBLD2, DCDC1, DCK, DCLRE1B, DCP1A, DCP1B, DCTN1, DCTN4, DCTN5, DCUN1D5, DDA1, DDAH2, DDB1, DDB2, DDI2, DDIT4, DDRGK1, DDX10, DDX11, DDX19A, DDX19B,
DDX20, DDX23, DDX24, DDX39A, DDX3X, DDX49, DDX5, DDX50, DDX51, DDX54, DDX55, DDX59, DECR1, DEF6, DEF8, DELE1, DENND1A, DENND4A, DENND5A, DENND6A, DENR, DEPDC1, DEPTOR, DET1, DFFA,
DGAT1, DGCR6L, DGKE, DGUOK, DHDH, DHFR2, DHODH, DHRS13, DHRS4, DHRS7, DHRS7B, DHX15, DHX29, DHX36, DHX37, DHX40, DHX57, DIAPH3, DICER1, DIDO1, DIMT1, DIP2B, DIRC3, DIS3, DIS3L2,
DKK1, DKKL1, DLD, DLG4, DLGAP1-AS1, DLST, DLX3, DLX5, DMAC2, DMAC2L, DMAP1, DMRT2, DMXL1, DNA2, DNAAF11, DNAH10, DNAH14, DNAH3, DNAH6, DNAI4, DNAI7, DNAJA1, DNAJA2, DNAJA3, DNAJB11,
DNAJB5, DNAJB6, DNAJB9, DNAJC1, DNAJC10, DNAJC11, DNAJC16, DNAJC24, DNAJC27, DNAJC27-AS1, DNAJC30, DNAJC9, DNASE2, DNM1, DNM1L, DNM2, DNMT1, DNMT3A, DNPEP, DNTTIP2, DOCK1, DOCK5, DOCK7, DOCK8, DOLPP1,
DOP1A, DPAGT1, DPCD, DPH1, DPH2, DPH3, DPH5, DPH6, DPH7, DPM1, DPM3, DPP7, DPP8, DPP9, DPY19L1, DPY19L2, DPY19L2P2, DPY19L2P4, DPY19L3, DPY30, DPYSL3, DR1, DRAM2, DRC4, DRC9,
DRG1, DRG2, DROSHA, DSC2, DSCAM-AS1, DSCC1, DSN1, DSP, DSTN, DTD1, DTNA, DTWD1, DTWD2, DUS2, DUS4L, DUSP11, DUSP12, DUSP23, DUSP4, DUT, DVL1, DVL2, DYM, DYNC1I2, DYNC1LI1,
DYNC2I1, DYNC2I2, DYNC2LI1, DYNLRB1, DYNLRB2, DYNLT3, DYNLT4, DYRK1B, DYRK3, DZIP3, E2F3, E2F4, E2F6, E2F8, E4F1, EAF2, EARS2, EBLN3P, EBPL, ECD, ECE1, ECE2, ECH1, EDA2R, EDC3,
EDEM1, EDEM3, EDN2, EEF1A1, EEF1AKMT1, EEF1AKMT2, EEF1B2, EEF1D, EEF1G, EEF2KMT, EEFSEC, EEIG1, EFCAB10, EFCAB11, EFCAB14, EFCAB7, EFHC1, EFL1, EFNB1, EFR3A, EHD1, EHD4, EI24, EID1, EID2,
EID2B, EIF1AD, EIF1AX, EIF1B, EIF1B-AS1, EIF2AK1, EIF2AK2, EIF2AK4, EIF2B1, EIF2B3, EIF2B4, EIF2S1, EIF2S3, EIF3A, EIF3B, EIF3F, EIF3G, EIF3I, EIF3J, EIF3K, EIF3L, EIF4A3, EIF4B, EIF4E2, EIF4EBP1,
EIF4EBP2, EIF4EBP3, EIF4ENIF1, EIF4G1, EIF4G3, EIF5B, EIF6, ELAPOR2, ELF4, ELK3, ELL2, ELMO3, ELMOD2, ELOC, ELOVL2, ELOVL3, ELOVL4, ELOVL7, ELP2, ELP3, EMC2, EMC3, EMC4, EMD, EMG1,
EML5, EMX1, ENAH, ENDOD1, ENDOV, ENGASE, ENOSF1, ENOX2, ENPP1, ENPP5, ENTPD3-AS1, ENTPD5, ENTPD6, ENTPD8, ENTR1, ENTREP3, EOMES, EPC1, EPHA2, EPHA3, EPHB1, EPHB2, EPHB4, EPHX2, EPHX4,
EPN1, EPN3, EPS8, EPS8L1, EPS8L2, ERAL1, ERAP1, ERBB3, ERCC1, ERCC3, ERCC4, ERCC5, ERCC6, ERCC6L2-AS1, ERCC8, ERF, ERGIC3, ERI1, ERI3, ERICH1, ERLEC1, ERLIN1, ERLIN2, ERMP1, ERP29,
ERP44, ERRFI1, ERVMER34-1, ESAM, ESF1, ESR2, ESYT3, ETFA, ETHE1, ETNK1, ETV3, EVPL, EXD2, EXD3, EXO1, EXO5, EXOC2, EXOC5, EXOC7, EXOC8, EXOSC10, EXOSC4, EXOSC5, EXOSC6, EXOSC7,
EYA2, EYA3, EYA4, EZH1, F11R, F2RL1, F5, F7, FAABTP, FAAH, FADS1, FAF1, FAF2, FAHD1, FAM110A, FAM110B, FAM111A, FAM114A2, FAM117B, FAM120AOS, FAM120B, FAM120C, FAM131A, FAM133B, FAM13A,
FAM149B1, FAM151B, FAM156A, FAM161B, FAM162A, FAM168A, FAM171A2, FAM171B, FAM174A, FAM174B, FAM185A, FAM201A, FAM234A, FAM234B, FAM24B, FAM32A, FAM43A, FAM47E-STBD1, FAM53B, FAM76B, FAM86B1, FAM86B2, FAM86DP, FAM86EP, FAM86FP,
FAM86HP, FAM89A, FAM8A1, FAM91A1, FAN1, FANCB, FANCD2, FANCF, FANCG, FANCL, FARS2, FARSA, FARSB, FAS, FASN, FASTKD1, FASTKD4, FASTKD5, FAT1, FAU, FBL, FBXL13, FBXL19, FBXL19-AS1, FBXL2,
FBXL5, FBXL6, FBXO15, FBXO24, FBXO25, FBXO27, FBXO28, FBXO3, FBXO32, FBXO4, FBXO45, FBXO46, FBXO5, FBXO7, FBXW11, FBXW2, FBXW8, FBXW9, FCF1, FCHO2, FCSK, FDPS, FDX1, FDX2, FEM1A,
FER1L4, FERMT2, FEZF1, FGD6, FGF12, FGF9, FGFR1OP2, FGFR3, FGGY, FH, FHAD1, FHIP1B, FHL3, FIBP, FIG4, FIGNL1, FILIP1L, FITM2, FKBP11, FKBP15, FKBP7, FKBP9, FLCN, FLNA, FLT3,
FLVCR1, FLVCR2, FOXA1, FOXD1, FOXI3, FOXK2, FOXM1, FOXN2, FOXO1, FOXO3, FOXP2, FOXQ1, FOXRED2, FPGT, FPGT-TNNI3K, FRA10AC1, FRAT2, FRS2, FSD1, FSD1L, FSIP1, FTL, FTO, FTSJ1, FTSJ3,
FTX, FUBP3, FUCA1, FUNDC2P2, FUS, FUT4, FUT9, FXR1, FXYD4, FYCO1, FYN, FYRD1, FZD1, FZD2, FZD4, FZD8, FZD9, G2E3, G3BP1, G3BP2, GAA, GAB1, GAB2, GABARAP, GABPA,
GABPB1, GABPB2, GADD45G, GADD45GIP1, GAK, GALE, GALK2, GALNT12, GALNT16, GALNT4, GALNTL6, GALT, GANAB, GAR1, GART, GAS2L1, GAS5, GATB, GATC, GATD1, GBA1, GBA1LP, GBE1, GCAT, GCC1,
GCC2, GCDH, GCHFR, GCLC, GCN1, GCNT2, GDPD3, GEMIN2, GEMIN4, GEMIN5, GEMIN6, GEMIN7, GEMIN8, GFER, GFM1, GFOD2, GFPT1, GGA1, GGA2, GGA3, GGACT, GGCT, GGCX, GGNBP2, GGTA1P,
GIGYF2, GIT1, GIT2, GJA3, GJC3, GK5, GLB1, GLDC, GLDN, GLE1, GLG1, GLI4, GLIPR1L1, GLIPR1L2, GLO1, GLRA3, GLT8D1, GLUD1, GLYR1, GMCL1, GMCL2, GMEB2, GMIP, GMPPA, GMPPB,
GMPR2, GNAI1, GNAL, GNAS-AS1, GNB1, GNB1L, GNL3L, GNMT, GNPAT, GNPDA1, GNPDA2, GNPTG, GNS, GOLGA1, GOLGA3, GOLGA4, GOLGA7, GOLPH3, GOLPH3L, GOLT1A, GOLT1B, GON4L, GOPC, GORAB, GORASP1,
GOSR1, GOSR2, GOT2, GPAM, GPAT4, GPATCH3, GPATCH4, GPATCH8, GPBP1, GPBP1L1, GPC6, GPD1, GPHRB, GPN1, GPR137B, GPR180, GPR19, GPRASP3, GPRC5A, GPT2, GPX3, GPX4, GRAMD1C, GRHL3, GRIPAP1,
GRN, GRPEL1, GRSF1, GSC, GSN, GSS, GSTT2B, GSTZ1, GTF2A1, GTF2B, GTF2F2, GTF2H2B, GTF2IRD2, GTF3C2, GTF3C3, GTF3C6, GTPBP2, GTPBP4, GTPBP8, GTSE1, GUF1, GUK1, GUSBP1, GUSBP4, GXYLT1,
GYG1, GYS1, H1-10, H1-10-AS1, H1-3, H1-4, H2AX, H3-3B, H3P6, H4C11, H4C2, H4C3, H4C4, H6PD, HACD1, HACD2, HACE1, HADH, HADHA, HADHB, HAGH, HAP1, HARBI1, HARS1, HARS2,
HAS3, HAT1, HAUS2, HAUS3, HAUS4, HAUS5, HAUS8, HAX1, HBS1L, HCFC1R1, HCFC2, HCG4, HDAC3, HDDC3, HDHD2, HDLBP, HEATR1, HEATR5A, HEBP1, HEBP2, HECTD3, HELB, HELQ, HEMK1, HEMK2,
HERC4, HERPUD2, HES1, HEXB, HEXD, HGS, HGSNAT, HIBADH, HIC1, HIGD2A, HIGD2B, HILPDA, HINFP, HINT3, HIP1R, HIRIP3, HIVEP2, HJURP, HLF, HLTF, HMBOX1, HMGA1P7, HMGB1, HMGB2, HMGB3,
HMGCL, HMGCR, HMGN2, HMGN3, HMGN4, HMGXB3, HMOX2, HNRNPA0, HNRNPA1L2, HNRNPA3, HNRNPAB, HNRNPC, HNRNPD, HNRNPF, HNRNPK, HNRNPM, HNRNPR, HNRNPU, HNRNPUL2, HNRNPUL2-BSCL2, HOOK1, HOTTIP, HPCAL1, HPD, HPDL,
HPS1, HPS3, HPS4, HPSE, HR, HRAS, HRH2, HS3ST3A1, HS3ST3B1, HS6ST1, HSBP1, HSBP1L1, HSD17B10, HSD17B7P2, HSD3B7, HSF2, HSP90AA1, HSP90AB1, HSP90B1, HSPA13, HSPA14, HSPA2, HSPA9, HSPBAP1, HSPD1,
HSPH1, HTATIP2, HTATSF1, HTR1E, HTR7P1, HTRA1, HTRA2, HUWE1, HYCC2, HYMAI, IAH1, IARS1, IBTK, ICA1, ID4, IDE, IDH2, IDH3B, IDH3G, IDI1, IFI27L1, IFI35, IFNAR1, IFNGR1, IFT172,
IFT38, IFT46, IFT52, IFT54, IFT56, IFT57, IFT70A, IFT74, IGF2R, IGFBPL1, IGFN1, IGHMBP2, IK, IKBIP, IKBKB, IKZF3, IKZF5, IL11, IL13RA1, IL17C, IL6ST, IMP4, IMPDH2, INF2, ING1,
INKA2, INO80B, INO80B-WBP1, INO80C, INO80D, INO80E, INPP4A, INPP5B, INPP5F, INPP5K, INTS11, INTS12, INTS2, INTS3, INTS4, INTS5, INTS8, INTS9, INTU, IP6K2, IPO7, IPO8, IPPK, IQCB1, IQCC,
IQCH, IRAG1-AS1, IRAK1, IRAK1BP1, IREB2, IRF2BPL, IRS2, ISCA1, ISCA2, ISCU, ISG15, ISM1, ISOC1, ISOC2, IST1, ITFG1, ITGAV, ITGB1BP1, ITGB3BP, ITGB4, ITGB5, ITPR1, ITSN1, IVNS1ABP, JADE1,
JADE2, JADE3, JAG1, JAK1, JAZF1, JDP2, JMJD6, JMY, JOSD1, JPH1, JPT2, JPX, JRK, JRKL, KANSL2, KANSL3, KARS1, KAT2A, KAT2B, KAT5, KAT6A, KAT6B, KAZALD1, KBTBD2, KBTBD3,
KBTBD4, KBTBD6, KBTBD8, KCNC2, KCNC3, KCNH1, KCNJ11, KCNK15, KCNK5, KCNN4, KCNQ1OT1, KCNV1, KCTD10, KCTD11, KCTD12, KCTD13, KCTD18, KCTD21, KCTD9, KDELR3, KDM1A, KDM1B, KDM3A, KDM3B, KDM4C,
KDM5A, KDM5B, KDM5C, KDM8, KHDC4, KHDRBS1, KHDRBS3, KHSRP, KIAA0040, KIAA0319L, KIAA0586, KIAA0753, KIAA0930, KIAA1143, KIAA1191, KIAA1328, KIF11, KIF14, KIF15, KIF16B, KIF18B, KIF20B, KIF21A, KIF21B, KIF22,
KIF23, KIF2B, KIF3A, KIF4A, KIF9, KIF9-AS1, KIFBP, KITLG, KIZ, KLC2, KLC4, KLF16, KLHDC1, KLHDC3, KLHDC8B, KLHL11, KLHL17, KLHL18, KLHL20, KLHL23, KLHL24, KLHL25, KLHL27, KLHL32, KLHL35,
KLHL42, KLHL7, KLK12, KLRG2, KMT2E, KMT2E-AS1, KMT5B, KMT5C, KPNA2, KPNB1, KRABD4, KRCC1, KRI1, KRIT1, KRR1, KRT8, KRT80, KRTAP10-1, KRTAP12-3, KRTCAP2, KTN1-AS1, KYAT1, KYAT3, LACTB, LACTB2,
LAMA3, LAMC1, LAMC2, LAMP1, LAMTOR2, LAPTM4A, LARP1B, LARP6, LARS1, LARS2, LAS1L, LATS1, LATS2, LCLAT1, LCMT2, LCOR, LCORL, LDB1, LDB3, LDHD, LDLRAD3, LEF1, LEKR1, LEMD2, LENG9,
LEO1, LETMD1, LGALS8-AS1, LHFPL6, LIG3, LILRA4, LIMA1, LIMD1, LIMK2, LIN52, LIN9, LINC00240, LINC00313, LINC00466, LINC00467, LINC00494, LINC00526, LINC00921, LINC01816, LIPG, LIPT1, LIPT2, LIX1L, LLPH, LMBR1,
LMBR1L, LMBRD1, LMLN, LMNB1, LMNB2, LMO4, LMTK2, LNP1, LNPK, LONP2, LONRF1, LPCAT1, LPCAT3, LRCH1, LRCH3, LRCH4, LRIF1, LRIG2, LRP11, LRPPRC, LRRC27, LRRC40, LRRC41, LRRC47, LRRC49,
LRRC57, LRRC59, LRRC61, LRRC8B, LRRC8C, LRRC8D, LRRFIP2, LRRK2, LRRTM3, LRWD1, LSG1, LSM10, LSM14A, LSM4, LSM5, LSM6, LSM7, LTBR, LTN1, LTO1, LTV1, LUC7L2, LUC7L3, LXN, LYAR,
LYN, LYPD3, LYPLA2, LYRM7, LYSMD3, LZTFL1, M6PR, MACROD1, MACROD2, MACROH2A2, MAD1L1, MADD, MAEA, MAGEA9, MAGEA9B, MAGEH1, MAGOH, MAGOHB, MAK16, MAML3, MAN1A1, MAN1C1, MAN2A1, MAN2C1, MANBAL,
MANEAL, MANSC1, MAP1LC3B, MAP2K4, MAP2K6, MAP3K11, MAP3K13, MAP3K15, MAP3K20, MAP3K4, MAP3K8, MAP4, MAP4K3, MAP4K5, MAP6D1, MAP7, MAPDA, MAPK14, MAPK8IP3, MAPKAP1, MAPRE2, MAPT, MARCHF2, MARCHF5, MARCHF6,
MARCHF7, MARCHF8, MARCKSL1, MARK1, MARVELD2, MAST2, MAST4, MAT2A, MATCAP1, MATCAP2, MATR3, MAVS, MAX, MBD6, MBIP, MBNL1-AS1, MBOAT1, MBOAT7, MBTPS1, MCAT, MCCC1, MCCC2, MCIDAS, MCM10, MCM2,
MCM6, MCMBP, MCOLN1, MCOLN2, MCPH1, MCRS1, MCUR1, MDC1, MDH1, MDH2, MDM2, MDP1, ME1, MEAF6, MECR, MED1, MED10, MED11, MED12L, MED15, MED17, MED18, MED21, MED23, MED25,
MED28, MED31, MED4, MED7, MED8, MEF2A, MEF2C, MEGF8, MEGF9, MEIS2, MEPCE, MEST, METAP2, METTL1, METTL15, METTL16, METTL18, METTL23, METTL27, METTL2A, METTL2B, METTL3, METTL4, METTL6, METTL9,
MFAP1, MFAP3, MFHAS1, MFSD2A, MFSD6, MFSD8, MGA, MGAT2, MGAT4B, MGMT, MGST3, MIA3, MIB2, MICAL3, MIDN, MIEF1, MIEN1, MIER1, MIER3, MIF, MIIP, MILIP, MIMS1, MINAR1, MINDY2,
MINDY4, MIOS, MIPEP, MIPOL1, MIR1181, MIR1281, MIR1538, MIR22HG, MIR3147, MIR3175, MIR3178, MIR3185, MIR3610, MIR3652, MIR3655, MIR3661, MIR3714, MIR3917, MIR3936HG, MIR4435-1, MIR4435-2, MIR4442, MIR4449, MIR4453HG, MIR4470,
MIR4492, MIR4515, MIR4519, MIR4521, MIR4530, MIR4732, MIR4741, MIR4754, MIR4767, MIR484, MIR497HG, MIR550A1, MIR564, MIR572, MIR632, MIR638, MIR639, MIR718, MIRLET7BHG, MIRLET7I, MIS18BP1, MIX23, MKI67, MKKS, MKNK1,
MKRN2, MKS1, MLEC, MLF1, MLF2, MLPH, MLYCD, MMP17, MNAT1, MNS1, MOB3B, MOCS2, MOGS, MOK, MON1B, MON2, MORC1, MORC3, MORN2, MOSPD1, MOSPD2, MPDU1, MPHOSPH10, MPHOSPH6, MPHOSPH8,
MPI, MPND, MPPED2, MPV17, MPZL3, MRM2, MRM3, MRPL1, MRPL10, MRPL11, MRPL12, MRPL15, MRPL19, MRPL20, MRPL21, MRPL22, MRPL23, MRPL24, MRPL32, MRPL33, MRPL36, MRPL39, MRPL43, MRPL44, MRPL45,
MRPL45P2, MRPL46, MRPL47, MRPL49, MRPL50, MRPL51, MRPL52, MRPL54, MRPL55, MRPL58, MRPL9, MRPS10, MRPS14, MRPS15, MRPS16, MRPS17, MRPS18C, MRPS2, MRPS21, MRPS23, MRPS24, MRPS26, MRPS28, MRPS30, MRPS31,
MRPS33, MRPS34, MRPS7, MRS2, MRTFA, MRTFB, MSH3, MSL2, MSMO1, MSRB2, MSTO1, MSTO2P, MT2A, MTARC2, MTCH1, MTDH, MTERF2, MTERF3, MTERF4, MTF1, MTFR1, MTFR1L, MTFR2, MTHFD1L, MTHFD2,
MTHFD2L, MTHFR, MTHFS, MTHFSD, MTIF2, MTIF3, MTMR1, MTMR14, MTMR3, MTMR6, MTREX, MTRF1, MTRF1L, MTRR, MTUS1, MUC20, MUL1, MUS81, MXD3, MXI1, MYBBP1A, MYH7B, MYH9, MYL6B, MYO10,
MYO5B, MYO5C, MYO9A, MYO9B, MYRIP, MYSM1, N4BP2, N4BP2L2, N4BP3, NAA15, NAA16, NAA20, NAA50, NABP1, NABP2, NAE1, NAF1, NAGK, NANS, NAP1L1, NAPA, NAPEPLD, NARF, NAT9, NAXD
